microRNA set: positive regulation of centrosome duplication (GO:0010825)
Species: Mus musculus
Database: miEAA, GO Annotations indirect mature

microRNAs (19):
mmu-miR-466i-3p, mmu-miR-181a-5p, mmu-miR-758-3p, mmu-miR-3473c, mmu-miR-297a-5p, mmu-miR-19b-3p, mmu-miR-340-5p, mmu-miR-362-5p, mmu-miR-30e-5p, mmu-miR-582-5p, mmu-miR-7b-5p, mmu-miR-223-3p, mmu-miR-301b-3p, mmu-miR-511-3p, mmu-miR-324-3p, mmu-miR-669f-3p, mmu-let-7b-5p, mmu-miR-136-5p, mmu-miR-24-3p
